Phenotype: resistance to chemicals: increased (3-bromopyruvate)
Species: Saccharomyces cerevisiae S288C
Database: Saccharomyces Genome Database phenotype annotations
Parent terms: is a resistance to chemicals: increased

Genes whose perturbation gives this phenotype (14):
- ADH1 (alcohol dehydrogenase ADH1): null, classical genetics, resistant PMID:26862728
- CAT8 (DNA-binding transcription factor CAT8): null, classical genetics, resistant PMID:26862728
- CIT3 (citrate (Si)-synthase CIT3): null, classical genetics, resistant PMID:26862728
- ENO1 (phosphopyruvate hydratase ENO1): null, classical genetics, resistant PMID:26862728
- FBP1 (fructose 1,6-bisphosphate 1-phosphatase): null, classical genetics, resistant PMID:26862728
- GLK1 (glucokinase): null, classical genetics, resistant PMID:26862728
- HOG1 (mitogen-activated protein kinase HOG1): null, classical genetics, resistant PMID:26862728
- ICL1 (isocitrate lyase 1): null, classical genetics, resistant PMID:26862728
- JEN1 (monocarboxylate/H+ symporter): null, classical genetics, resistant PMID:26862728
- PDC1 (indolepyruvate decarboxylase 1): null, classical genetics, resistant PMID:26862728
- PFK1 (6-phosphofructokinase subunit alpha): null, classical genetics, highly resistant PMID:26862728
- PFK2 (6-phosphofructokinase subunit beta): null, classical genetics, resistant PMID:26862728
- PYK2 (pyruvate kinase PYK2): null, classical genetics, resistant PMID:26862728
- WHI2 (Whi2p): overexpression, classical genetics, resistant PMID:26862728
